# iron import into cell

Organism: Candida tropicalis MYA-3404
Source: Gene Ontology annotations
Aspect: biological process
Evidence codes: IEA electronic annotation

The directed movement of iron ions from outside of a cell into the cytoplasmic compartment. This may occur via transport across the plasma membrane or via endocytosis.

Genes annotated directly (2):
- CTRG_01953 (uncharacterized protein): acts upstream of or within, IEA
- HAP5 (Hap5p): acts upstream of or within, IEA

Further genes annotated to more specific terms (4):
SIT1, ZCF20, FRP2, FRP1

Identifier: GO:0033212
Parent terms: is a iron ion transport; is a intracellular iron ion homeostasis; is a establishment of localization in cell
Child terms with annotated genes: heme import into cell (3); siderophore-dependent iron import pathway (1)
